M16.35
Homo sapiens, BloodGen3 blood transcription modules

Module aggregate: A15
Method: co-expression across 16 blood transcriptome conditions

Genes (55):
NBPF1, MACF1, LOC441763, CSNK1A1, EDNRB, ADAM17, TMEM184C, USF1, ANKRD36, CTDSP1, LOC644739, SLC6A13, TES, GSDMA, TMLHE, PPID, GRIPAP1, MEF2A, RIMBP3, KMT2C, COG5, SLC9A4, RNF13, DSTYK, LYZ,
HS.207604, HS.28170, HS.516420, HS.570636, HS.575085, HS.581234, NOL10, NBPF20, TAF1, KRT9, SMPD1, TMEM259, MTMR2, SLC23A1, AMFR, CSNK1G2, SNX6, MED15, PSMA1, BANP, LOC646508, SNORD33, SLC2A11, ATP2B4, TEAD2, LDAF1, DNA2, ZDHHC13, AFMID, GABBR1
